AG 490
Homo sapiens, Probes & Drugs

Targets (36):
- CYP2C19 (cytochrome P450 family 2 subfamily C member 19): biochemical pActivity 4.6
- MAPT (microtubule associated protein tau): biochemical pActivity 4.82
- PMP22 (peripheral myelin protein 22): biochemical pActivity 4.47
- GRIN1 (glutamate ionotropic receptor NMDA type subunit 1): biochemical pActivity 4.35
- BLM (BLM RecQ like helicase): biochemical pActivity 4.6
- ALDH1A1 (aldehyde dehydrogenase 1 family member A1): biochemical pActivity 4.73
- KDM4E (lysine demethylase 4E): biochemical pActivity 4.75
- GRIN2A (glutamate ionotropic receptor NMDA type subunit 2A): biochemical pActivity 4.72
- JAK1 (Janus kinase 1): biochemical pActivity 5.47
- GRIN2C (glutamate ionotropic receptor NMDA type subunit 2C): biochemical pActivity 4.0
- HPGD (15-hydroxyprostaglandin dehydrogenase): biochemical pActivity 4.5
- MAPK1 (mitogen-activated protein kinase 1): biochemical pActivity 4.5
- TP53 (tumor protein p53): biochemical pActivity 4.7
- FFP: biochemical pActivity 4.25
- SMN1 (survival of motor neuron 1, telomeric): biochemical pActivity 4.75
- CYP3A4 (cytochrome P450 family 3 subfamily A member 4): biochemical pActivity 4.8
- MTOR (mechanistic target of rapamycin kinase): cellular pActivity 4.73
- LMNA (lamin A/C): biochemical pActivity 4.8
- NFKB1 (nuclear factor kappa B subunit 1): biochemical pActivity 5.2
- EGFR (epidermal growth factor receptor): inhibitor; biochemical pActivity 6.4; cellular pActivity 5.7
- ALOX15 (arachidonate 15-lipoxygenase): biochemical pActivity 4.9
- CYP1A2 (cytochrome P450 family 1 subfamily A member 2): biochemical pActivity 5.1
- ALOX12 (arachidonate 12-lipoxygenase, 12S type): biochemical pActivity 4.6
- ERBB2 (erb-b2 receptor tyrosine kinase 2): biochemical pActivity 4.87
- GMNN (geminin DNA replication inhibitor): biochemical pActivity 5.05
- LEF: biochemical pActivity 4.9
- KMT2A (lysine methyltransferase 2A): biochemical pActivity 4.68
- MEN1 (menin 1): biochemical pActivity 4.68
- CHRM1 (cholinergic receptor muscarinic 1): biochemical pActivity 4.8
- HSD17B10 (hydroxysteroid 17-beta dehydrogenase 10): biochemical pActivity 4.65
- FTL (ferritin light chain): biochemical pActivity 4.45
- GRIN2B (glutamate ionotropic receptor NMDA type subunit 2B): biochemical pActivity 4.35
- THPO (thrombopoietin): biochemical pActivity 6.0
- RECQL (RecQ like helicase): biochemical pActivity 4.5
- PKM (pyruvate kinase M1/2): biochemical pActivity 8.2
- HIF1A (hypoxia inducible factor 1 subunit alpha): biochemical pActivity 5.0
